Transcription factor: ZNF616 (zinc finger protein 616)
Species: Homo sapiens
Database: ChEA3 tissue library, other lower GI
Content: genes co-expressed with the factor in samples of this tissue

Co-expressed genes (300):
ZNF708, ZNF615, CARF, ZNF100, SCAI, ZNF709, ODF2L, GPR137C, MRPL42, NSD3, TLCD5, DPY19L1P1, NAA15, PHIP, HOOK3, ZMYM6, SCAF11, MTBP, ZFP30, REST, CACUL1, AEBP2, EIF4E, ZNF626, TRIM13,
ZNF197, ZMYM1, RUFY2, CEP85L, CTD-2245F17.3, CTDSPL2, GEN1, DNTTIP2, RP11-47I22.4, SUV39H2, GPALPP1, RUFY3, FZD3, GPR180, MRE11, RFTN2, SREK1, ZNF493, ZNF559, DNM1L, NAA35, PCNX4, ZNF347, ZNF85, U2SURP,
ATRX, TRIM33, EFCAB7, ZNF680, THOC2, BCLAF1, ZNF141, DCAF16, KLHL3, SEPTIN14, CNOT7, ZNF667, STYX, PHC3, RDX, ZNF397, RP11-313J2.1, ZNF510, RP11-30L15.4, PTPN4, PAPOLG, TYW5, ZNF136, ACVR2B, ZMYM5,
GPR75, ASB14, ZFP14, PPIP5K2, SPATA6, ZNF14, SLC10A7, GTPBP10, APPBP2, CHML, TRMT9B, ALG10B, E2F5, DHX36, CLHC1, N4BP2L2, ZBTB37, KANSL1L, MTX3, SP4, ZNF254, NEMF, KRR1, CNEP1R1, ZNF93,
ZFYVE16, TAF1B, ZKSCAN1, ICE2, BDP1, ZNF107, FBXL2, CEP43, NAA16, HNRNPA3P9, PCDH15, ZNF354C, ASB4, ZNF260, NPAT, IFT80, SENP6, CRYZP1, WHAMMP2, KTN1, STIL, ZNF37BP, RP11-255H23.2, DGKH, ZNF439,
TAS2R20, SMARCAD1, OTUD6B, OXR1, UBE2W, S100PBP, STAM2, DDX6, ZNF678, ZNF37A, GCSAML, CDH12P2, NRG4, TRIM23, NKTR, CRPPA, RP11-632K20.7, RBM41, GGNBP1, ZNF841, ATXN3, TAS2R14, VPS50, PRKAA2, CPAP,
TAFA2, TRAPPC6B, CEP78, HECTD2, AC073052.1, TMEM106B, ZNF737, KIAA0586, KRIT1, ATAD5, AGO3, ZNF597, PUS7L, AP000866.1, ZNF619, SLC33A1, SOCS4, RAB2B, ZNF681, POT1, DNAJC21, ZNF441, ZNF780B, CCDC138, CEP135,
ZNF624, STAU2, DCAF10, ARID4A, CHIC1, ZNF418, ZNF81, RFX3, SMC6, PIAS2, FAM151B, CCT6A3P, PCM1, PREPL, SNRNP48, PHF6, PPM1K, SNAPC3, ZNF440, EPM2AIP1, GTF2E1, MTMR7, ZNF268, OCLM, AACSP1,
VIRMA, HTRA4, ZNF529, PTAR1, MINDY2, MYEF2, SENP7, BTBD7, BICD1, ZNF595, MAN1A2, SFPQ, ZNF235, PAFAH1B2, ZNF43, VEZT, YIPF6, TUBE1, GMPS, ETAA1, ELMOD2, CCDC66, CEP57L1, GXYLT1, HAUS6,
AL596220.1, BLOC1S5, USP37, FBXO22, MDM4, ZNF292, PTBP2, SOHLH2, GPR135, ZNF429, KLHL28, PDE6C, DZIP3, ZNF117, KMT2E, MIER1, THNSL1, OR11A1, SLC30A6, KLHL7, ZNF253, BMPR1B, G2E3, RBM25, ZNF480,
MAP4K5, ERGIC2, CCP110, PACRGL, INTS2, RBM26, BLZF1, ZSCAN12, AC008914.1, RIF1, ZNF84, EMSY, PAWR, ERI1, RP11-210N13.1, TMC2, PRPF40A, ARID4B, CEP83, CEP290, PM20D2, ZFP1, ZNF736, TIGD7, HACE1,
ORC2, LECT2, RP11-382A20.3, ZNF732, CATSPERE, ZNF772, ZWILCH, RBBP8, INSL4, ZNF470, ZBTB44, ZNF214, RP11-64D22.1, ZNF621, PPP2R5E, TEX35, ZNF641, DSCC1, FEZ2, MPHOSPH9, QTMAN, CPSF2, ZNF248, AC026348.1, AC007000.10
